# Miller-Dieker lissencephaly syndrome

Organism: Danio rerio
Source: Alliance of Genome Resources disease annotations
Evidence codes: IEA electronic annotation

A syndrome characterized by classical lissencephaly and distinct facial features and has material basis in submicroscopic deletions of 17p13.3, including the LIS1 gene.

Associated genes (8):
- dph1 (diphthamide biosynthesis 1): implicated via orthology, IEA based on Dph1 (Mmu)
- hic1 (HIC ZBTB transcriptional repressor 1): implicated via orthology, IEA based on Hic1 (Mmu)
- mnta (MAX network transcriptional repressor a): implicated via orthology, IEA based on Mnt (Mmu)
- mntb (MAX network transcriptional repressor b): implicated via orthology, IEA based on Mnt (Mmu)
- pafah1b1a (platelet-activating factor acetylhydrolase 1b, regulatory subunit 1a): implicated via orthology, IEA based on Pafah1b1 (Mmu)
- pafah1b1b (platelet-activating factor acetylhydrolase 1b, regulatory subunit 1b): implicated via orthology, IEA based on Pafah1b1 (Mmu)
- ywhae1 (tyrosine 3-monooxygenase/tryptophan 5-monooxygenase activation protein, epsilon polypeptide 1): implicated via orthology, IEA based on Ywhae (Mmu)
- ywhae2 (tyrosine 3-monooxygenase/tryptophan 5-monooxygenase activation protein, epsilon polypeptide 2): implicated via orthology, IEA based on Ywhae (Mmu)

Identifier: DOID:0060469
Synonyms: chromosome 17p13.3 deletion syndrome; MDCR; MDLS; MDS; MDS chromosome 17p13.3 deletion syndrome; Miller-Dieker lissencephaly
Parent terms: is a lissencephaly; is a autosomal dominant disease; is a chromosomal deletion syndrome
